Organism: Homo sapiens
Source: DSigDB
Evidence: ChEMBL activity

Targets (1):
- KYAT1 (kynurenine aminotransferase 1)

Compound: indole-3-acetic acid
